Organism: Canis lupus familiaris
Source: miRDB v6.0
Method: targets predicted by MirTarget, scored from 50 to 100; a score above 80 is most likely real

Predicted targets, score 80 to 90 (51):
HMBOX1, NEDD4, UBA2, GJD2, GCC2, CLYBL, NCBP1, NPHP3, WTAP, CA1, TBC1D1, HS6ST2, PPM1E, TMTC4, AGPAT3, KCTD20, FBXL19, TSC1, AFTPH, GPC6, PMP22, ZNF112, TRUB1, EID1, LZIC,
LOC611670, MYCBP, CNOT6, KANK1, KDM5A, CENPN, RAB9B, SERINC5, CADM1, NEXN, PPM1N, TGIF1, DNAJC27, THSD7A, DNAJA1, ZNF529, ZBTB2, APELA, FBXO47, DCLK1, CPNE8, PMS2, ZNF215, MIB1, TASOR2,
MEIOC

Predicted targets, score 90 to 100 (21):
SCRN3 BAG3 TTL CDH12 RASSF9 TTC21B S100PBP TTC23L PGAP1 EHHADH EPHA7 RXFP1 RPL4 MYO6 CYP2B6 ABHD13 RBM41 LPP KCNB1 UCHL3 TBX6

Transcript models since retired from RefSeq, score 80 or more (119):
XM_005615900 XM_014119763 XM_014119743 XM_014119742 XM_005625176 XM_014107581 XM_549173 XM_014119262 XM_005628593 XM_014118606 XM_014110399 XM_014106692 XM_014113402 XM_014113156 XM_014110401 XM_005626393 XM_014113157 XM_003638950 XM_005626285 XM_859741 XM_014112878 XM_014112248 XM_014120536 XM_005635660 XM_005615897
XM_535198 XM_014117575 XM_544631 XM_014110665 XM_014108265 XM_014116967 XM_014119429 XM_005629338 XM_005615894 XM_014106693 XM_005615890 XM_014116969 XM_014118510 XM_005636709 XM_014113158 XM_014113405 XM_005639819 XM_014122002 XM_005630499 XM_014115605 XM_014120427 XM_014119431 XM_014110400 XM_005627545 XM_014110369
XM_014108256 XM_005623124 XM_005633974 XM_014115607 XM_005628594 XM_003433743 XM_005637157 XM_005634136 XM_537343 XM_014108258 XM_848443 XM_014113404 XM_014113922 XM_014111131 XM_014119428 XM_005629377 XM_005639821 XM_005615513 XM_005622263 XM_005627547 XM_014108264 XM_545282 XM_005638071 XM_005639794 XM_014119760
XM_014107396 XM_005617199 XM_005626392 XM_014121457 XM_014113992 XM_005638070 XM_005639818 XM_005623121 XM_014108261 XM_005626391 XM_014108257 XM_014116020 XM_005621261 XM_539154 XM_014108778 XM_005634571 XM_005640487 XM_014109775 XM_014110398 XM_014108262 XM_005622069 XM_005639820 XM_014110156 XM_005642275 XM_014108259
XM_014112766 XM_014114367 XM_844324 XM_005638069 XM_859725 XM_014108266 XM_014116968 XM_005627548 XM_005615893 XM_014119430 XM_014108263 XM_014115536 XM_005636704 XM_850180 XM_014106525 XM_005628591 XM_005627546 XM_014110916 XM_014108260

microRNA: cfa-miR-8812
